Gene list: histone methylation
Species: Homo sapiens
Database: Harmonizome dataset GO Biological Process Annotations 2023
Description: The modification of histones by addition of methyl groups. (Gene Ontology, GO_0016571)
Link: http://amigo.geneontology.org/amigo/term/GO_0016571
Set type: biological process
Association: gene-biological process associations from curated gene annotations
Measurement: association by literature curation

Genes (10):
SMYD1, SMYD3, PRMT5, FBL, SMYD2, FBLL1, SUV39H2, EHMT2, SUV39H1, CARM1
